Organism: Mus musculus
Source: miEAA, miRWalk GO mature

microRNAs (1):
mmu-miR-30e-5p

microRNA set: GO0008553 hydrogen exporting atpase activity phosphorylative mechanism
